# riboflavin reductase [NAD(P)H] activity

Organism: Escherichia coli K-12
Source: Gene Ontology annotations
Aspect: molecular function
Evidence codes: IDA direct assay; IEA electronic annotation

Catalysis of the reaction: reduced riboflavin + NAD(P)+ = riboflavin + NAD(P)H + 2 H+. This reaction can utilize NADH and NADPH.

Genes annotated directly (1):
- fre (NAD(P)H-flavin reductase): enables, IDA PMID:3305505; IEA

Further genes annotated to more specific terms (2):
rutF, cysJ

Identifier: GO:0052875
Parent terms: is a oxidoreductase activity, acting on the CH-NH group of donors, NAD or NADP as acceptor
Child terms with annotated genes: riboflavin reductase (NADPH) activity (3)
